ANKRD28
Homo sapiens, miEAA, miRTarBase mature

microRNAs (23):
- hsa-miR-3074-3p
- hsa-miR-6833-3p
- hsa-miR-145-5p
- hsa-miR-548at-5p
- hsa-miR-142-5p
- hsa-miR-6873-3p
- hsa-miR-221-3p
- hsa-miR-3180-5p
- hsa-miR-513b-5p
- hsa-miR-561-3p
- hsa-miR-6885-3p
- hsa-miR-5195-3p
- hsa-miR-6817-3p
- hsa-miR-4768-5p
- hsa-miR-4753-3p
- hsa-miR-942-5p
- hsa-miR-3617-3p
- hsa-miR-130b-5p
- hsa-miR-5590-3p
- hsa-miR-21-5p
- hsa-miR-132-3p
- hsa-miR-3614-3p
- hsa-miR-7110-3p
